lactate transmembrane transport
Arabidopsis thaliana, Gene Ontology annotations

The process in which lactate is transported across a membrane. Lactate is 2-hydroxypropanoate, CH3-CHOH-COOH; L(+)-lactate is formed by anaerobic glycolysis in animal tissues, and DL-lactate is found in sour milk, molasses and certain fruit juices.

Identifier: GO:0035873
Synonyms: lactate membrane transport
Parent terms: is a lactate transport; is a carboxylic acid transmembrane transport
Aspect: biological process
Evidence codes: IEA electronic annotation

Genes annotated directly (1):
- NIP2;1 (NOD26-like intrinsic protein 2;1): involved in, IEA
